GO term: diaphragm contraction
Species: Rattus norvegicus
Database: Gene Ontology annotations
Description: A process in which force is generated within involuntary skeletal muscle tissue, resulting in a change in muscle geometry. This process occurs in the diaphragm. Force generation involves a chemo-mechanical energy conversion step that is carried out by the actin/myosin complex activity, which generates force through ATP hydrolysis. The diaphragm is a striated muscle that is necessary for the process of respiratory gaseous exchange.
Identifier: GO:0002086
Parent terms: is a involuntary skeletal muscle contraction; is a respiratory system process
Aspect: biological process
Evidence codes: IDA direct assay; ISO sequence orthology

Genes annotated directly (5):
- Selenon (selenoprotein N): acts upstream of or within, ISO
- Adrb2 (adrenoceptor beta 2): involved in, IDA PMID:17362795
- Gaa (alpha glucosidase): acts upstream of or within, ISO | involved in, ISO
- Tnnc1 (troponin C1, slow skeletal and cardiac type): involved in, IDA PMID:14985239
- Ddit3 (DNA-damage inducible transcript 3): acts upstream of or within, ISO
